# ZNF418 (zinc finger protein 418)

Organism: Homo sapiens
Source: ChEA3 tissue library, innate immunity
Content: genes co-expressed with the factor in samples of this tissue

Co-expressed genes (300):
NEXMIF, ELAPOR2, ZNF197, DACH2, SLC30A9, SCN1A, MYT1, ZNF606, ASTN1, TP53BP1, FOXK1, FZD3, FER, ZNF772, SEPTIN7, FAT3, UBE3A, SCRN3, RALGPS1, HACE1, BCL11B, ARHGEF9, HLTF, ZNF558, PCDHB14,
FGD1, CEP290, ATRX, ZNF608, ARL10, CEP97, SCAPER, ZFP14, DENND5B, LSM14A, DDX6, SCRN1, AKAP9, TTC3, DHX40, NSD3, ABLIM1, SMARCC2, CNTNAP3B, KLF12, SETBP1, DZIP3, ARMCX4, TMEM231, ARK2C,
DACH1, FNBP1L, RALGPS2, RFTN2, ZNF292, CASD1, SNAPC3, ABI2, CASC3, BOD1L1, ZNF354C, ZBTB18, LRRN3, ADGRL3, ELAVL2, KAT6B, GAB1, PLEKHA8, CLCC1, MCC, NBEA, PREX2, STOX2, PPP1R9A, RUFY3,
OGA, ZFP30, ZNF181, ST8SIA1, TOP2B, MYT1L, MYEF2, CLASP1, KIF3A, XKR4, ADGRB3, AUTS2, NUDT3, SYT1, ABAT, RP11-382A20.3, USP47, KATNAL1, MBOAT2, SOX4, ZIC3, ASXL3, MAP2, MAGI1, QKI,
TENM3, SCN3B, RFX3, ARHGAP35, SPTBN1, LRRC4C, ZNF385D, TMEM178B, ASAP3, ANKRD50, SCN3A, MTX3, MSL1, ZNF711, GRIA3, PEG3, RUNX1T1, HNRNPDL, SFT2D3, PNMA2, RSBN1, HMGN1, APP, ERBB4, PTPN13,
WNK3, MAP6, PAK3, MPDZ, ST6GAL2, POU3F4, IPO9, CCDC102B, FIGN, SLC12A2, ANK2, TSPAN6, POU3F2, ZEB1, GPM6B, MYH10, CLCN3, ZKSCAN1, WNT3, CSRNP3, DCX, AFDN, PIK3R3, TMEM47, ZNF334,
RP3-403A15.5, SCAMP1, AKAP6, SOX9, CLVS2, CHD7, SGCB, ATP2B4, GRIA4, NR3C2, PDE3A, IFT38, KIAA1549, CBX1, CXADR, EML5, MATR3, NTRK2, ROBO1, DCC, ERC1, PGAP1, RIMS1, SOX11, RP11-722G7.1,
CHL1, CTNND2, ZNF84, LRP2, SHROOM3, CACNG8, ADGRL2, TRIM2, VANGL2, SRGAP3, MAGI3, KIAA1549L, CRACD, MAP9, ZC3H13, PLP1, MSI2, PYGO1, CACNA2D1, NFIA, TMEFF1, MAPK10, KIF1B, MAP1B, KIF5C,
RELN, DCLK1, AP2B1, ADCY1, TTLL7, GSPT2, PCMTD2, NOVA2, TENM1, RAB3C, ENAH, KIF21A, NAP1L1, DZIP1, ROBO2, RSF1, NRXN1, RCN2, PAX3, ZIC1, CXXC4, TCAF1, KLHL35, PPFIA2, ZFHX4,
PCDHB10, SPAST, TCEA1P2, TMEM106B, LRP6, PFN2, PDE1C, PARD3B, CDH2, DPP10, USP22, ZIC4, DLG2, VGLL3, ZNF532, PBX1, MDGA2, DCLK2, CNTN1, SEMA6A, COL4A5, TNKS, LIFR, TLCD5, FBXO11,
B3GALNT1, THSD7A, MID1, NMNAT2, SLC35F1, LRCH2, GOLGA2P10, ADCYAP1R1, PNMA8A, CECR2, NAPB, SYT11, GPRASP1, NOL4, GRIK1, RPRD1A, EBF2, CRB2, PRRC2B, NOS1AP, LIMCH1, SANBR, CBX5, AKT3, TMTC2,
KIAA0408, IGSF3, KIF5A, GRIA1, WASF3, BCL9, PTPRD, DENND2A, SERTAD4, KIT, ZNF260, NCKAP1, PTPN11, NEO1, ALKBH8, LRATD1, ANKRD26, TTLL1, RAB9B, KLF7, MMP16, UNC5D, PCDHGB7, TENM2, CASK
